# isoprenoid diphosphate phosphatase activity

Organism: Mus musculus
Source: Gene Ontology annotations
Aspect: molecular function
Evidence codes: IEA electronic annotation; ISO sequence orthology; ISS sequence or structural similarity

Catalysis of the dephosphorylation of isoprenoid diphosphates.

Genes annotated directly (3):
- Nudt15 (nudix hydrolase 15): enables, ISS; IEA; ISO
- Nudt18 (nudix hydrolase 18): enables, ISS; IEA; ISO
- Plpp6 (phospholipid phosphatase 6): enables, IEA; ISO

Further genes annotated to more specific terms (1):
- Dolpp1 (dolichyl pyrophosphate phosphatase 1)

Identifier: GO:0106405
Parent terms: is a pyrophosphatase activity
Child terms with annotated genes: polyprenyl diphosphate phosphatase activity (4)
